# TLK1 (tousled like kinase 1)

Organism: Homo sapiens
Source: KEA3, HIPPIE library
Content: binding partners from HIPPIE

Interacting proteins (27):
- ASF1B (anti-silencing function 1B histone chaperone)
- LUZP4 (leucine zipper protein 4)
- H1-1 (H1.1 linker histone, cluster member)
- AURKA (aurora kinase A)
- XPO7 (exportin 7)
- UHRF2 (ubiquitin like with PHD and ring finger domains 2)
- TP53BP1 (tumor protein p53 binding protein 1)
- TPM3 (tropomyosin 3)
- CHEK1 (checkpoint kinase 1)
- DYNLL1 (dynein light chain LC8-type 1)
- TLK2 (tousled like kinase 2)
- ASF1A (anti-silencing function 1A histone chaperone)
- NFATC2 (nuclear factor of activated T cells 2)
- MBP (myelin basic protein)
- NBN (nibrin)
- ELAVL1 (ELAV like RNA binding protein 1)
- TLK1 (tousled like kinase 1)
- UBE3C (ubiquitin protein ligase E3C)
- BATF3 (basic leucine zipper ATF-like transcription factor 3)
- PTPN11 (protein tyrosine phosphatase non-receptor type 11)
- HLF (HLF transcription factor, PAR bZIP family member)
- PPP1CB (protein phosphatase 1 catalytic subunit beta)
- SHC1 (SHC adaptor protein 1)
- MDC1 (mediator of DNA damage checkpoint 1)
- INPP1 (inositol polyphosphate-1-phosphatase)
- SNAP23 (synaptosome associated protein 23)
- HNRNPL (heterogeneous nuclear ribonucleoprotein L)
